Term: ICD10:Q2
Species: Homo sapiens
Database: DISEASES (Jensen lab), knowledge channel; confidence from 1 to 5

Genes annotated directly (2):
- ELN (elastin): confidence 5, MedlinePlus
- TFAP2B (transcription factor AP-2 beta): confidence 5, MedlinePlus

Genes annotated directly: confidence 4, UniProtKB-KW (8):
GATA6, GATA4, TLL1, MYH6, CITED2, TBX20, NKX2-5, ACTC1
